# ear development

Organism: Mus musculus
Source: Gene Ontology annotations
Aspect: biological process
Evidence codes: IEA electronic annotation; IGI genetic interaction; IMP mutant phenotype; ISO sequence orthology; ISS sequence or structural similarity

The process whose specific outcome is the progression of the ear over time, from its formation to the mature structure. The ear is the sense organ in vertebrates that is specialized for the detection of sound, and the maintenance of balance. Includes the outer ear and middle ear, which collect and transmit sound waves; and the inner ear, which contains the organs of balance and (except in fish) hearing. Also includes the pinna, the visible part of the outer ear, present in some mammals.

Genes annotated directly (19):
- A2ml1 (alpha-2-macroglobulin like 1): acts upstream of or within, IMP (occurs in middle ear) PMID:38759260
- Bmp5 (bone morphogenetic protein 5): acts upstream of or within, IMP PMID:26234751
- Gata3 (GATA binding protein 3): involved in, ISS; IEA; ISO
- Bcl2l11 (BCL2 like 11): acts upstream of or within, IGI with Bcl2 PMID:11709185
- Gsc (goosecoid homeobox): acts upstream of or within, IMP (results in development of malleus) PMID:7555718; IMP (results in development of tympanic ring) PMID:7555718
- Blvra (biliverdin reductase A): acts upstream of or within, IMP PMID:25239864
- Rdh10 (retinol dehydrogenase 10 (all-trans)): acts upstream of or within, IMP PMID:17473173
- Tcf15 (transcription factor 15): acts upstream of or within, IMP (results in development of ear) PMID:8955271
- Bcl2 (B cell leukemia/lymphoma 2): acts upstream of or within, IGI with Bcl2l11 PMID:11709185; IMP PMID:11709185; IMP (results in development of ear) PMID:8170972
- Ddr1 (discoidin domain receptor family, member 1): acts upstream of or within, IMP (results in development of outer ear) PMID:11283268
- Nfix (nuclear factor I/X): involved in, IMP PMID:18477394
- Shroom2 (shroom family member 2): involved in, ISS PMID:16987870
- Spag6l (sperm associated antigen 6-like): acts upstream of or within, IMP PMID:25748314
- Fgfr1 (fibroblast growth factor receptor 1): acts upstream of or within, IMP PMID:26234751
- Prkra (protein kinase, interferon inducible double stranded RNA dependent activator): acts upstream of or within, IMP PMID:26234751
- Hmx3 (H6 homeobox 3): involved in, IMP PMID:14695375
- Dlx5 (distal-less homeobox 5): acts upstream of or within, IMP (results in development of middle ear mesenchyme) PMID:16330189
- Ece1 (endothelin converting enzyme 1): involved in, IEA; ISO
- Stra6 (stimulated by retinoic acid gene 6): involved in, ISO

Further genes annotated to more specific terms (260):
Abr, Adam10, Adgrv1, Aldh1a3, Alg10, Alms1, Ankrd24, Anp32b, Ap3d1, Atg4b, Atg5, Atoh1, Atp2b2, Atp6v1b1, Atp8a2, Atp8b1, Bcr, Bdnf, Bloc1s5, Bloc1s6, Bmp2, Bmp4, Bmper, C1qb, C1qtnf5,
Calb1, Ccm2, Ccna2, Cdh1, Cdh23, Cdkn1b, Cebpa, Cebpd, Cecr2, Celsr1, Cep290, Chd7, Chrna10, Chrna9, Clic5, Clrn1, Clrn2, Col11a1, Col2a1, Cthrc1, Cux1, Cxcl14, Cys1, Cytl1, Dchs1,
Diaph3, Dicer1, Dll1, Dlx6, Duox2, Dvl1, Dvl2, Dvl3, Edn1, Ednra, Elmod3, Enpp1, Epha4, Ephb2, Esrrb, Eya1, Eya4, Fat4, Fgf10, Fgf20, Fgf3, Fgf8, Fgf9, Fgfr2, Fgfr3,
Foxg1, Foxi1, Frem2, Frzb, Fzd2, Fzd3, Fzd6, Gabra5, Gabrb2, Gabrb3, Gas1, Gata2, Gbx2, Get1, Gfi1, Gjb2, Gjb6, Gli2, Gli3, Grhl3, Grxcr1, Grxcr2, Gsdme, H2-DMa, H2-K1,
H2-T23, Hes1, Hes5, Hesx1, Hey1, Hey2, Hmx2, Hoxa1, Hoxa13, Hoxa2, Hpca, Hpn, Ifi204, Ift20, Ift27, Ift88, Igf1, Igfbp7, Insig1, Insig2, Itga8, Jag1, Jag2, Kcnk3, Kcnma1,
Kcnq1, Kcnq4, Kif3a, Lgr5, Lhfpl5, Lhx3, Lin7a, Lrig1, Lrig3, Lrp10, Maf, Mafb, Mapk1, Mapk3, Mapkapk2, Mcm2, Mcoln3, Minar2, Mir96, Mks1, Mpv17, Msx1, Myc, Myo15a, Myo3a,
Myo3b, Myo6, Myo7a, Naglu, Nectin1, Nectin3, Neurod1, Neurog1, Nherf1, Nipbl, Nkx3-2, Nog, Notch1, Nox3, Nr4a3, Ntn1, Ntrk3, Oc90, Osr1, Osr2, Otog, Otogl, Otol1, Otop1, Otx1,
Otx2, Pafah1b1, Pax2, Pax8, Pcdh15, Pdzd7, Phox2b, Pi4kb, Pjvk, Plppr4, Pls1, Pou3f4, Pou4f3, Prox1, Prrx1, Prrx2, Psap, Ptk7, Ptpn11, Ptprq, Rac1, Rbpj, Rest, Ripor2, Ror1,
Ror2, Rpgrip1l, Rpl38, Rubie, Scrib, Sdc4, Sec24b, Shh, Six1, Six2, Six4, Slc17a8, Slc25a27, Slc26a5, Slc30a4, Slc44a4, Slc4a7, Slitrk6, Sobp, Sod1, Sox2, Sox9, Sparc, Spry2, Stox1,
Strc, Tbx1, Tbx18, Tbx2, Tbx3, Tcap, Tecta, Tfap2a, Tgfb1, Tgfb2, Tifab, Tmc1, Tmie, Tomt, Tprn, Triobp, Trip11, Tshr, Tshz1, Tsku, Ttc39c, Ttc8, Ush1c, Ush1g, Ush2a,
Vangl2, Wdpcp, Wdr19, Whrn, Wnt1, Wnt3a, Wnt5a, Zeb1, Zic1, Zic3

Identifier: GO:0043583
Synonyms: hearing organ development
Parent terms: is a sensory organ development
Child terms with annotated genes: ear morphogenesis (154); inner ear development (245)
